TESMIN
Homo sapiens, miEAA, miRTarBase mature

microRNAs (35):
hsa-miR-30b-3p, hsa-miR-622, hsa-miR-7977, hsa-miR-4725-3p, hsa-miR-30c-2-3p, hsa-miR-1273h-5p, hsa-miR-6780a-5p, hsa-miR-7106-5p, hsa-miR-6780b-5p, hsa-miR-30c-1-3p, hsa-miR-6779-5p, hsa-miR-3689b-3p, hsa-miR-3689a-3p, hsa-miR-629-3p, hsa-miR-6799-5p, hsa-miR-149-3p, hsa-miR-3689c, hsa-miR-6883-5p, hsa-miR-887-5p, hsa-miR-6788-5p, hsa-miR-9-5p, hsa-miR-7114-5p, hsa-miR-134-3p, hsa-miR-6785-5p, hsa-miR-378a-5p,
hsa-miR-3913-5p, hsa-miR-3122, hsa-miR-4728-5p, hsa-miR-4267, hsa-miR-627-3p, hsa-miR-450a-1-3p, hsa-miR-4271, hsa-miR-6513-5p, hsa-miR-4284, hsa-miR-24-3p
